Transcription factor: NAC058 (AT3G18400) (part 3 of 4)
Species: Arabidopsis thaliana
Database: AGRIS AtRegNet

DAP-seq targets, PMID 27203113, continued:
AT3G12440, AT5G28295, AT2G42520, TIM10, AT1G54445, AT5G62065, AT5G34870, AT5G35370, AT5G19030, AT3G26460, AT3G46260, AT3G19940, LPAT3, ORP4A, CYP71B13, CLE26, PAD3, AT2G44370, NF-YA9, VFB1, AT2G44430, AT5G13250, AT1G17160, ABCG16, HSFB2A,
AT5G18330, AT3G33565, AT5G48570, AT5G61260, JR1, AT5G36125, AT2G03980, AT1G48698, AKN2, CSLA07, AT4G35120, AT5G26720, JAL33, SUR1, RPL23AA, scpl38, AT4G23090, GRP19, BGLU11, MYB36, OTP87, AT2G26750, AT2G22050, AT3G57480, AT1G30050,
AT3G52460, WOX10, WRR4, LON3, MT1C, AT1G23840, CYP710A2, AT5G54210, AT3G60270, AT1G58007, AT4G23500, AT2G46735, AT4G07670, AT1G63420, AT4G13820, AT2G24230, SIS3, SSP5, SDG14, AT2G27775, TTG2, AT1G29500, AT2G41231, HB-12, AT2G03100,
PIP3, AT1G29140, EBS, AT5G54040, AT5G34960, AT1G75000, PIP5K9, AT5G48750, AT4G34880, AT5G05520, GALS2, HIPP22, AT5G33432, PCR2, AT1G53210, SYP112, AT4G01400, AT1G26850, AT1G05920, MPL1, STZ, AT1G21050, chr31, AT5G49110, SAUR19,
AT5G46105, SAP7, ABCG18, AT4G19890, NRPE3B, MES10, AT5G28690, AT1G27040, AT4G13180, LTL1, AT2G29250, AT5G28220, AT1G71970, AT3G04750, AT1G77750, AT1G30780, AT5G28237, PAO2, AT3G02280, AT1G13520, AT3G02590, UGE5, SAUR26, TET13, AT3G49150,
AT5G15480, AT5G20310, MYB80, AT5G37200, EMB2771, AT1G51970, AT1G24250, NHL1, MES11, AT3G06070, AT3G24517, HSFA9, AT1G10538, RLP49, AT1G23300, AT4G10360, AT1G22470, AT3G06460, AT4G05170, AT3G45577, BTS, AT4G32670, NEK4, NSP3, AT2G19130,
AT3G46170, MYB37, AT5G18755, AT1G44608, AT4G25930, AT3G20700, AT4G17830, RTFL8, MYB2, AT2G34590, S6K2, AT3G51580, UMAMIT32, AT2G31560, AT3G52700, AT1G01150, AT1G28375, AT3G30839, AT3G15350, U2B'', MGT3, GTE8, ECP63, AT2G37190, AT4G13790,
AT2G46690, LSH5, ABCG11, AT3G57950, RABE1c, XIG, RNS2, CDKB1;2, emb2444, AT3G19508, AT3G24542, AT5G66670, AT5G43390, AT5G13130, GLR2.4, STOMAGEN, AT4G29630, AT1G34110, AT4G09300, CIP4.1, AT3G24255, MIR167c, EDA36, AT5G17090, PP2A,
WAKL1, AT3G48900, AT2G16890, AT2G45610, AT3G46186, AT4G28310, ABO5, AT4G01670, FMO GS-OX3, AT3G27770, AT3G55930, AT3G25700, RXF12, SPL7, AT4G28940, AT2G27310, AT2G05090, AT4G29750, KDR, ABS2, AT2G04490, AT1G76370, AT3G11680, AT1G12990, P5CS2,
AT5G01860, AT1G70550, AT1G12960, AT5G53620, HB-7, AT4G02055, AT4G09450, UBC30, AT2G41475, NAC041, AT2G29220, AT1G12211, AT1G72340, AT2G26800, AT5G50175, AT3G51057, AT2G18240, AT5G27990, AT3G01870, UGT76B1, NSH4, AT3G46850, AT1G73650, AT3G02700, AT4G31150,
AT4G31010, AT1G26710, AT1G64610, SRP2, GLP6, AT5G54585, G3Pp1, STY46, AT5G28935, XERO1, AT2G37370, AT3G43820, AT2G39630, AT3G19010, AT4G02650, AT5G61590, AT2G24700, AT1G49610, ATG2, CYP702A3, AT5G09430, AT1G42130, AGAL2, AT2G43890, LFR,
AT3G08490, MSI3, scpl20, AT5G03130, AT1G55830, AT5G57040, AT2G41360, RD19, AT1G23830, AT1G11572, AT1G12080, TRX5, WOX14, AT1G66860, AT3G58450, AT5G66080, AT1G50070, AT4G38020, AT3G07195, SDG21, BGLU9, AT4G37850, AT1G07030, AT1G19200, AT5G06270,
AT3G45850, AT5G25820, AT2G30230, RTFL17, AT1G65160, MYB17, TOPP8, CPK17, AT2G14060, SAUR29, MPK1, AT5G40800, AT1G21540, AT4G39110, AT3G50120, BST1, AT5G20740, AT5G48900, AT5G35640, CYP705A1, SEH1H, AT3G28412, AT3G57710, AT2G43860, AT4G22000,
IDL4, AT4G23900, AT2G47560, AT3G16200, ATH9, SUC9, AT5G38390, AT3G57070, AT4G01000, AT1G01630, AT2G36570, AT4G11700, IBR1, KUP7, AT4G08895, AT1G35330, SRO5, pde194, AT2G18721, AT3G17270, AT4G10910, STP12, TTA1, UMAMIT27, AT1G30130,
AT5G35732, AT3G46616, IPT7, AT2G20030, AT5G39205, AT4G26820, PAD4, CRK30, AT3G54800, AT1G03240, AT2G39320, SDP1-LIKE, AT3G09510, LOX1, AT4G35850, GSTF4, PAP17, MIR156h, AT2G24170, UBC5, SAG29, AT3G51150, AT4G36370, AT5G42655, ACT9,
AT4G20340, AT5G05070, GEX1, EDA5, AT2G12170, CSLE1, AT2G33160, AT3G22072, AT1G10890, AT4G32560, UGT76E2, PP2AA2, AT3G42390, XIE, AT4G28160, AT2G33280, AT5G24879, AT3G52565, AT2G25530, AT3G58390, STK, SYP131, AT5G65300, AT3G05600, SUS3,
AT2G33710, AT2G02680, AT1G60330, LTI78, NPSN12, ORP3B, AT3G26470, AT1G26720, AT1G66870, AT5G58575, FIP2, AT1G23200, AT1G04150, AT3G50560, AT5G17340, AT3G49800, EMB2762, RLP9, AT5G20885, AT5G49370, AT1G27990, AT2G36220, AT4G26470, AT3G18050, CYP96A15,
AT3G15490, CRK18, AT1G75720, AOS, STN7, SWI1, PIRL4, AT4G33150, AT1G34575, AT3G43170, AT2G34835, AT4G33590, CSLA11, SRO4, PKp3, AT5G05180, AT4G29905, AT2G26340, AT1G54640, AT3G51190, AT1G31983, AT1G24200, AT3G18957, AT5G37140, PRN,
AT5G33370, RanBPM, AT2G28780, EXO70H3, AT4G27700, AT1G59550, MAM1, AT1G34660, B120, CYSC1, AT5G26600, AT3G27630, AT3G50180, AT4G33625, AT2G41020, HGO, AT2G25169, MLO10, AT3G62620, RLP4, AT5G60060, CYP71B33, WHY1, AT5G07760, AT2G34100,
bZIP68, AT4G25940, AT5G23170, AT3G20610, SNOR105, AT2G23210, WRKY68, DFC, AT2G18150, AT1G70770, AT2G36916, AT1G29010, AT3G04590, RIC5, AT5G22960, MYB83, CKB4, AT3G13430, OFP17, UCC2, AT1G27860, AT2G13623, AT4G21260, HON4, AT3G43430,
AT4G10490, CPK26, ARP1, FAF3, AT2G34020, MIPS1, ABCG31, AT5G54560, DES-1-LIKE, AT3G14800, CAX4, AT1G19000, AT2G05340, AT5G46460, AT5G45200, CIPK22, PUM5, AT3G57400, NFXL2, LEJ2, AT3G23245, AT3G21330, AT5G64790, CYP82C4, TBL7,
SPL2, BPS3, AT4G39420, ABCC12, CEJ1, AT5G15120, AT5G52480, Hsp89.1, AT3G25550, SDG4, AT5G51800, AT5G66840, MC8, NAC105, AT1G30320, WRKY53, XIA, PHT3;2, AT5G41960, AT3G58270, AT1G11915, AT5G07890, AT5G12950, AT3G15909, TFL1,
TRM28, AT1G05240, UGT89B1, AT5G22850, AMT1;4, AT2G44198, BAM5, YSL6, AT1G23201, RLP54, AT5G49860, AT1G55840, AT4G07516, AT5G62750, AT4G22754, AT1G52790, AT4G29450, CPI1, AT3G45310, AT4G21366, AT5G22470, AT4G10680, ELP1, AT5G61720, AT1G31390,
AT2G23830, FHY1, RDUF1, AT5G19640, HAT14, MCCA, AT3G06270, AT3G44400, AT5G12880, PUT5, AT1G13310, GDI, TRFL1, AT2G25670, AT5G09280, GGPS4, AT5G02000, AT3G01860, AT1G53010, XRCC2, AT3G02650, AT1G33530, AT3G61947, AT5G06970, AT3G06470,
AT1G09310, AT5G49280, TIP5;1, CAX7, GONST3, CBL3, SSL2, RSZ21, AT2G24420, AT5G04386, EXPA19, AT1G52190, AT5G45590, PUP16, BPS1, ACA8, AT4G22030, NCS1, AT2G17760, WRKY59, PLDEPSILON, AT2G41745, ABCC5, INO80, AT5G43535,
AT2G06910, GH9B9, LEJ1, AT2G40116, RGLG3, AT3G51330, NAC006, KAK, SQS2, FUT10, AT3G21338, AT2G25737, CYP79F1, AT3G54520, AT4G37710, AT3G52990, AGT3, LCR46, AT1G10580, PRX52, RPP5, AT4G02880, AT3G54680, AT3G51890, IQD3,
AT4G28140, CESA1, AT4G13800, AT5G55350, PIN1, RIE1, AT2G46300, AT2G45590, MIR858a, AT1G73970, AT5G56790, AT4G24060, AT3G06220, AT5G58450, AT3G45180, AGL20, AT1G22170, AT5G28463, AT2G45060, CIPK7, AT5G01075, AGL97, BOR5, AT1G64910, EXO70B2,
AT2G19650, AT4G18540, AT1G26590, HMT3, AT3G58165, AT1G29720, DAR7, MIR867, ABI2, AT5G04980, RAB1A, AT1G60130, SK15, PYD4, AT4G10700, HCF153, AT3G26250, AT4G29780, AT2G21550, CSLD5, AT2G16310, GLR2.8, AT1G56150, AT5G03545, AT4G16790,
AT5G66260, AT2G31271, AT2G13706, AT2G43230, AT2G18930, AT1G78730, AT1G78720, BAP1, AT1G32700, AT4G26830, AT1G21470, AT1G70280, AT1G55928, HCF243, ETP2, AT5G16900, AT3G10470, AT5G08480, EMB3011, AT3G10910, WSIP2, DPE1, BGLU15, AT3G17280, LHCA2,
AT3G08670, AT3G02860, AT2G33300, EMB2785, PBD1, AT4G36105, AT1G11410, NFU3, PIE1, CYP86C3, STY2, WAKL5, AT1G31710, DGAT3, AT2G43880, AT5G16453, AT2G30710, CRK42, AT1G31530, AT2G29040, AT2G08986, AT1G78750, AT1G09026, AT1G08315, AT5G07630,
AT1G28570, AT2G04840, MEE51, AT4G13490, AT1G48490, AT2G44120, MLP168, AT3G63445, MYB19, CRF9, APA1, AT1G07080, AT5G51420, OBP4, AT1G19320, AT4G08190, AT2G14910, AT5G01734, AT1G28600, AGP3, AT2G15780, APS2, AT5G22310, EXPA21, AT3G14580,
AT2G17080, NAS4, CYP711A1, AT5G53380, AT5G43140, AT4G16140, AT1G53440, AT4G26130, AT5G67090, PRXCA, AT1G15920, SRG1, CRL, AT5G45350, MYB85, AT3G51980, AT4G28340, AT5G44375, FBH1, AT2G26030, AT1G71370, PSI-P, LCR84, AT3G13433, SESA5,
AT5G49555, AT5G47050, CYP97A3, AT2G31920, PRP40A, IRT3, AT2G26050, PIL5, ALE1, NDA2, ATL43, AT2G18330, AT2G43960, ENDO5, PUM10, IAA31, AT5G40470, AT2G45406, AT5G02660, AT3G44717, CMPG2, SSP, SSL1, AT4G33290, AT4G00300,
AN, AT5G48205, PHE1, AT1G07460, emb1688, AT3G15690, ATOEP16-2, TMN6, DGR1, ISU2, AT2G34370, PBA1, AT5G49100, MIRO3, AT5G39230, AT2G36854, AT3G46420, CAX6, CLE11, AT5G03020, AT5G48110, AT5G01070, AT1G19330, AT1G59630, AT1G01660,
AT2G41040, AT3G02670, AT1G09370, SK6, CRK8, BGLU5, LBD11, GPAT2, AT1G23149, QRT2, MAP18, RKL1, AT1G79640, AT3G28610, AT4G37860, AT2G32020, AT5G41390, FTM1, AT3G05390, AT5G04680, ATLIG4, CRK10, FTA, AT4G17250, ALA3,
AT1G66110, AT3G01570, AT1G51750, AT1G32780, AT1G26911, AT1G21340, AT5G44400, AT4G28460, AT3G09162, AT1G67430, AACT1, ESL1, AT3G54040, AT3G22290, AT3G21080, RPL27, PHOS32, AT5G46530, scpl28, AT4G29700, IRX3, PLR1, AT5G38730, AT2G37200, CYP72A15,
AT2G35070, AT2G05920, CGLD27, SLAH2, AT3G14475, AT3G30580, UGT73C2, AT5G66658, AT3G21130, AT4G22265, AT4G39610, MYB7, AT5G53451, AT5G18160, KPL, KCS19, AT2G28970, UNE10, AT2G06060, RRP4, AT2G45040, ALPHA DOX2, AT1G01180, AT4G03010, KCO1,
AT1G41760, AT4G30790, AT1G59453, AT1G68570, ATPMEPCRC, SCL14, AT1G32880, AT1G26890, AT5G18450, AT1G62310, Cand7, AT3G16180, AT3G42890, AT1G29490, AT2G41342, AT2G38410, AT4G23364, RLP2, AT2G28590, AT1G61060, AT1G41850, AT1G52085, UGT78D1, AT4G24910, AT5G63410,
AT4G36840, EXO70H1, MRH6, LAZ5, AT2G31550, AT1G22720, MYB14, DGK1, CSR1, RHA1A, AT1G80250, AT2G29860, AT5G23413, AT1G67920, ABAP1, AT5G64735, AT2G25730, AT5G25440, AT5G27771, AT2G14070, AT2G18420, AT3G50710, AT2G31080, AT2G10440, AT3G28690,
SPT1, PORA, AT1G18485, AT3G48940, AT1G36270, AT4G14358, HAM3, AIRP1, AT1G23530, AT4G28670, CYP705A24, MIOX5, AT3G48450, AT1G77010, AT5G61370, AT1G11520, AT2G09970, TCP24, AT1G43895, DAA1, AT4G35500, CYP94B3, AT1G61400, CSLG2, AT2G44255,
AT3G49832, AT3G60110, AT3G51670, GH9A1, AT3G18260, ASA1, AT1G58170, AT1G69480, IPK1, OPT8, AT2G36680, AT4G15260, AT5G22355, APC1, AT2G13440, CNGC1, PnsB2, NRPD1A, AT5G01300, AT1G12320, AT1G58122, AT2G03350, AT1G66940, AT1G07550, AT5G04350,
AT1G66010, AT3G25570, AT2G16230, CLPR4, RPA1A, AT3G50610, LPP4, CTL2, AT1G67856, VIN3, BASL, AT1G76510, CHX9, AT1G72810, AT5G63225, AT1G13410, PDR2, AT1G27200, FH3, AT5G63620, AT1G49032, AT2G46150, AT3G52765, AT5G24430, PIN7,
AT4G31810, AT5G49525, AT2G36700, ICS2, AT2G43300, AT1G11030, SRF5, AT5G64110, RD26, AT3G44630, AT5G51110, AT3G07820, ROPGEF3, AT1G74680, AT1G21020, AT1G13670, AT1G45760, AT5G67340, AT5G41470, AT3G53330, RTM2, AT3G47020, AT4G19730, AT3G20541, AT1G77530,
INP1, LCR11, AT3G01880, AT4G31680, AT3G30841, MYB15, MAN1, AT2G35615, AT2G41750, MYB31, AT4G00895, AT3G61280, AT3G61300, AT2G26680, AT5G10460, AT3G20300, AT3G19085, ATOZI1, AT4G08695, ABCB9, AT5G46490, AT5G62890, SCL30A, AT2G37820, NF-YB8,
BGAL4, ATCHR12, AT3G54210, HVA22K, AT3G55240, AT3G25450, LAC12, AT3G24230, WUS, BAC2, RGXT2, AT4G16460, UGT72E1, AT3G14360, AT3G51410, AT2G44400, AT1G71000, AT2G14835, LIS, AT1G27300, AT1G51030, RLP46, AK-HSDH II, AT5G22555, AT3G42900,
AT1G80470, ABCB19, PDE318, AT1G62870, RUG3, AT5G02180, AT1G45243, AT1G51805, AT5G47150, AT3G43835, AT1G49920, AT3G55650, AT3G30440, AT5G65880, AT3G56360, AT2G31810, AT3G46930, TTN7, AT2G19825, ABIL3, AT2G21980, AT1G73580, EXLB1, AT4G28330, NLA,
AT1G60460, AT5G57760, MIR2111a, NOF1, AT2G22930, AT2G17556, AT4G24977, AT1G03365, AT3G23172, GPAT7, AT3G58330, AT4G35030, AT1G56130, AT5G43770, AT1G64065, AT3G56790, AT2G41890, AT3G44760, RFL1, AGO5, CYP709B3, AT4G14530, AT2G45720, AT1G75860, AT2G21840,
AT5G58640, RAN4, AT1G03020, AT3G49960, AT5G01225, PANC, AT1G70200, PFA-DSP3, NRP1, NERD, AT5G63150, AT4G36770, AT4G33920, AT5G27902, PMT1, AT2G39610, AT2G32500, HBT, AT2G28690, AT5G04920, HKT1, AT1G07135, AT4G35980, MIR418, AT1G80020,
SWEET3, AT2G46850, AT5G46270, AT3G05150, AT2G22955, GUT15, AT3G32040, AT5G65274, JAZ11, OCT1, AT3G29788, AT1G51670, AT4G24973, AT4G17483, AT5G45275, AT5G17250, AT1G72290, YSL1, PRK, KUP5, AT1G55040, AT3G01322, GLP4, AT5G39470, AT5G63520,
AT5G10010, AT5G57580, PUM20, AT1G77910, HINT3, AT5G22550, AT1G61760, GHS1, MT2A, NAC088, AGK2, GRF5, PLC2, CUL3B, AT4G10420, AT5G62960, AT5G58660, AT1G33030, NAC024, AT4G06522, AT1G26860, OFP7, AT2G15345, AT4G07800, BAG2,
AT4G14743, AT5G37230, AT1G76280, GTR2, AT3G05685, PAA2, WVD2, AT5G04170, AT1G22065, AT5G54145, AT1G09400, AT3G45220, AT5G27140, AT5G26160, RWP1, AT3G07730, AT5G56160, PP2-A7, EMB2271, ACA9, AT2G04300, AT1G08040, AT4G32290, AT1G65570, AT2G43261,
AT1G23120, AT4G30650, GH3.17, AT3G11300, AT1G23910, CDS5, AT4G35810, AT5G21280, AT4G31890, AMT1;2, CYP71B16, AT5G60520, AT3G43760, AT2G41930, AT2G19210, AT4G10270, NIA1, CYP86C4, SEC15A, AT1G76380, HAOX1, GSL05, AT5G53010, BGLU2, WRKY47,
AT5G16200, CID10, AT3G55790, AT2G18540, AT2G39851, AT4G38250, AT3G28923, AT5G66790, AT2G47630, AT5G54130, AT5G25400, WAK3, ACHT3, RLM1, AT5G09560, AT1G32910, AT5G55520, AT5G01250, UBC36, AT1G49800, LINC4, PRA1.B3, AT2G24550, AT5G57070, CAO,
AT5G59130, NPR1, PGP10, PMD2, AT3G54240, EULS3, EDS5, AT3G51870, A7, AT1G55210, AT3G58920, SAMC1, AT5G18650, AT3G59765, AT5G14860, CHX27, AT5G35660, WRKY26, UXS1, PDCB4, AT3G47050, AT5G28285, cdc2cAt, GH3.3, AVP1,
EXP3, AT3G56030, AT3G21310, GSTU5, AT4G33860, AT1G47770, AT3G18530, SDR3, TAS1C, AT5G44390, CKX1, AT3G07830, AT1G45100, AT5G37540, AT3G63240, CDPK2, AT5G55440, UGT73D1, ANNAT7, AT4G17470, CYP76G1, AT2G17630, AT4G38790, AT4G13215, AT5G05910,
CLPX, AT5G39430, AT1G62480, PUM15, AT3G54130, AT1G68490, AT2G10940, AT5G11840, LCR5, DRM1, AT3G49051, ARFA1D, AT4G27290, AT3G42316, HGL1, NAC057, AT2G30670, RCI3, AT4G29560, AT1G17620, AT1G18486, AT1G23950, AT1G56710, ENODL1, IDH-V,
AT3G60380, AT5G57480, AT1G46984, AT3G52500, PUM22, RALFL33, AT5G57820, AT5G42000, AT5G03750, AT4G19440, LHCB2.3, AT2G41130, UGT71C4, AT5G12960, AT3G49350, AT4G34770, AT3G50376, AT3G57630, AT1G22600, AT5G56367, CW14, AT3G58580, TTN5, DEG3, AT4G08871,
AT1G29810, AT4G39700, AT3G18170, OTP51, ALIS5, AT3G62820, DIR6, AT5G05130, AT5G15180, AT5G64090, AT5G04690, AT1G14550, ASN3, LBD10, SYP21, AT5G44310, LHCA4, MIR447a, AT3G27050, ORP1D, AT3G20200, AT2G15045, APY1, PDF1.5, TTL1,
AT5G44550, AT3G15570, AT3G24580, AT2G42560, FRS6, BEH4, PRXCB, AT1G24230, AT1G07850, AT3G03845, AT3G63320, PRA1.B2, ARV1, AT4G35720, AT5G56520, AT5G22100, AT4G17990, AT1G26610, ABCI16, ChiC, MMP, AT1G49790, AT5G35608, AT3G54100, AT1G76220,
AT3G32050, NFD4, AT1G13480, BCCP2, AT5G51320, AT3G54290, AT4G35820, AT3G12830, MEMB12, AT4G12950, AT1G72880, BPM1, GATL10, WAVH2, AT3G27420, FRO2, AT2G02590, MEE48, AT1G05960, AT1G29100, AT2G32360, ETP1, AT1G32975, AT4G16748, ATCHX13,
AT2G46910, AT1G52780, AT3G61185, AT4G09690, AT5G35805, CEN2, AT5G38810, MYB47, AT1G29418, CHX25, ATPC1, SDG35, AT5G23110, AT3G59415, CSD3, AT2G37650, AT3G26990, AtIPCS1, AT5G42092, AT2G40450, HB22, ACC2, AT2G31460, UBC10, AT4G06594,
UGT74F1, CSD2, AT5G26146, ILL5, AT3G52480, SBE2.2, AT1G74910, ALDH3H1, AT3G53365, YKT61, PCR1, GDU2, YUC10, AT4G35510, AT2G17540, AT2G16895, TAFII15, ADF11, XRN3, CYP735A1, AT3G05770, AT5G59540, AT5G11290, AT1G72131, AT3G49725,
AT1G21000, AT3G15700, HSD5, AT5G54370, GLP5, MYB90, sks12, AT3G59950, AT1G02570, AT1G33020, AT1G35360, AT1G47730, FAD3, ATRX, AT5G39390, PETC, UBP12, AT1G78530, AT1G63520, AT5G63130, ROT4, ETFQO, AT1G19690, AT4G08330, PP2-B8,
QWRF4, SK19, AT1G30790, CYP87A2, AT4G11990, HTB9, WAG2, AT2G38090, AT2G38100, UGT78D3, AT5G47340, EDA31, AT3G61490, SIB1, AT4G33970, AT5G40750, JAG, RABB1a, AT2G40530, UGT75B1, AT4G12830, AT4G36460, HK2, AT3G10320, AT1G68220,
PAB2, GPP1, AT4G06630, AT5G15810, AT4G22090, AT4G33390, CYP706A3, RPP13, FBH4, AT2G38646, AT5G51830, AT5G35160, ARI13, UMAMIT30, FLA15, AT1G58225, AT1G01448, AT1G12510, AT1G64270, AT2G42360, AT2G01580, SK4, AGL51, AT4G16935, AMY1,
ICDH, AT3G27025, AT1G56690, AT1G63110, NSH5, AT3G21210, UBP18, AT5G44040, AT5G40300, AT1G28640, ICR1, PDE337, FACT, MYB0, PSBY, AT5G38570, AT1G22460, SRFR1, UMAMIT20, AT1G20940, MYB16, AT1G51000, AT1G11070, LCR76, HSD2,
ATG8C, UCNL, MEB2, CRK24, AT4G14060, TLL1, EXO70A3, OFP8, RPN13, G3Pp4, AT2G18370, CSK, AT1G79480, AT5G19090, MYB45, RPL24A, ROXY2, PERK6, AT5G53490, AT1G80530, AT2G37950, ANAC087, AT4G21650, AT2G16290, DIP2,
AT1G16500, AT2G20910, AT1G05020, AT5G45120, AT4G21020, RXF26, AT2G41445, HY5, AT3G45730, AT4G19110, KCS5, AT3G57850, GLOX1, AT2G16710, AT2G06920, RAT5, AT4G35270, AT4G08450, AT5G39861, AT4G22740, EGL3, MIR159a, AT1G01320, AT5G19390, GH9B13,
IMPA-8, AT5G11820, PHO1;H1, AT4G10010, AT1G75460, ACS7, AT4G17260, AT5G39863, CSA1, FTSH6, AT2G31990, EIF3E, AT1G21475, AT4G21890, UBP14, HP6, AT4G34450, ENODL20, AT2G16300, RBCS3B, AT2G15690, KAT3, CHAT, AT1G60110, AT4G18250,
AT2G32750, AT2G02770, AT5G48220, AT3G42798, AT5G40680, AT4G35985, MRLK, AT1G44020, PP2-B14, AT5G56369, AT5G48710, CM3, SS2, PP2-A1, CYP96A2, HSFA2, AT3G20850, AT5G40348, AT3G52350, AT5G32825, AT1G28591, CER3, AT4G15820, AT5G14020, AT1G78990,
AT2G46620, AT1G70030, AT2G27505, AT3G44190, AT3G43750, MET18, HAP13, AT1G27461, AT5G16590, AT1G49730, UMAMIT11, APR2, AT1G42703, ProT3, AT5G04500, AT2G21720, AT1G23040, GAE6, FZR3, AT5G13230, AT1G69630, AT2G23960, BRL2, AT1G08890, AT2G34350,
RHD6, ZW18, ROP2, AT2G31790, ADR1, AT4G34419, AT5G11140, CRK40, AT5G05280, AT5G43725, GT18, AT5G51390, RDM4, AT2G25910, AT1G54460, BLOS1, AT5G07980, SBT3.12, AT1G20460, AT2G44660, BSK2, AT5G40382, AT5G59070, AT2G03505, AT3G14160,
SDG40, FEZ, AT2G04540, PUB22, AT2G01840, AT1G04970, AT1G09880, JMJ14, AT4G02100, AT2G31725, AT1G27930, GT2, AT4G16745, AT1G63240, AT5G38396, AT5G49580, AT4G32080, ATCHX5, AT5G53820, AT5G59260, AT1G10300, HRS1, VLN3, GH9B17, HAM1,
SMO1-2, AMSH3, IRX1, CYP78A6, AT4G31520, AT1G23810, AT3G61750, AT1G64295, AT3G52260, AT3G07120, AT1G27670, PUB15, BGAL14, NET1C, AT2G28085, AT5G52901, AT2G19550, AT5G65130, Iqd4, AT3G55600, AT4G13270, AT3G19595, AT3G14380, AT1G08735, PFS2,
AT4G05540, AT1G54600, AT1G16770, GPAT1, AT3G56060, AT3G14395, AT1G74530, AT5G64552, XIJ, NAMT1, UGT71D1, AT1G51650, AT1G65365, AT3G29153, UGT85A3, AT4G26040, POP1, AT5G62240, AT1G23074, GRF2, c-NAD-MDH1, AUD1, AT1G72510, LigB, GEA6,
AT2G42350, CRK2, AT1G21480, AT3G23255, TMM, VHP2;2, AT2G38390, DPA4, AT5G46090, AT1G20500, AT1G55680, AT5G53570, AT1G06923, ZAT7, PETE1, AT1G03515, AT5G01380, 4CL8, AT3G04150, AGP12, AT3G01085, AT3G56320, AT4G24480, AT2G20350, MAPKKK17,
AT5G54990, EDR2, AT3G49520, AT3G05220, AT1G28135, LURP1, IPS1, AT3G48208, EXPA9, AT1G04680, SUS6, AT5G03795, LOS2, AT2G34330, AT3G20360, MYB52, AT3G58440, ABCB3, AT4G25660, AT3G44935, TAT7, AT1G80120, AT4G33480, BT3, XIC,
GH9B16, AT1G30350, CBL6, AT3G42050, LZF1, AT2G01667, AT3G19390, AT1G31093, AT4G34950, AT2G17010, AT1G33590, LQY1, ERF104, ARF1, AT5G27220, PRP1, AT5G35930, AT1G75640, AT2G18876, AT5G42203, BHLH92, UGT73B1, BRG2, SCPL34, AT4G37170,
CNGC8, AT2G44925, XTH13, MSRB6, CYP96A3, AT5G38960, AT1G11280, GTG2, AT4G13262, AT4G11970, AT1G62820, AT5G63070, CCX4, CAT1, TPS3, TBL38, AT2G26780, AT2G18090, AT1G43005, AT5G10540, AT1G69860, PUCHI, GBF6, RSW10, AT2G25640,
TIM9, AT1G55550, BXL2, SYTD, AT3G50350, FUT5, scpl47, MYB67, AT5G37920, AT3G22340, AT1G03660, AT2G44360, AT1G53660, AT1G02760, AT1G52855, AT1G67240, AT2G16005, AT2G32050, AT2G23834, AGL86, FUS3, AT3G03960, SNRK2.3, AT2G01440, AT5G59530,
AT3G01513, AT3G56600, AT2G22620, AOX1A, MEE32, OFP4, AT1G16310, AT5G44660, AT3G01830, AT5G17600, AT4G24320, AT5G14011, AT1G71680, AT1G57610, AT1G56020, AT5G01712, AT3G59070, HUA2, AT5G27230, AT1G15970, AT4G09170, VND1, AT1G57770, AT4G25070, AT4G19570,
RD20, SBT4.13, FMO GS-OX1, CIPK13, AT5G48650, MSR1, CPK27, AT1G33230, AT3G55920, AT1G54300, AT4G37530, UBP8, AT3G61930, AT5G11070, AT3G52490, HVA22J, CNX7, PAP7, AT1G53290, AT3G53820, RUP1, AT2G26520, NET1A, AT3G26805, CYP82C3,
AT4G04972, ETR1, PUB49, AT1G34490, AT3G53870, AT2G15670, AT1G67328, AT4G15740, BSK11, scpl18, AT2G36770, AT2G29810, AT2G03360, AT2G48030, AT1G55380, AT1G05291, ERF6, KLCR1, AT4G33840, AT4G31650, MSL9, RTFL18, AT5G53260, WRKY32, AT1G52070,
UGT73C6, AT5G18030, AT5G64250, BAM3, AT1G07280, SPP, AT1G17345, AT5G47920, AT1G22350, AT2G33051, IMPA-2, AT3G19850, IQD10, AT2G06950, HCF244, AT5G12300, AT5G61510, AT3G46210, EIF4B2, AT4G13505, CBL2, MSRB5, AT1G10020, AT1G77020, AT1G66210,
TRFL9, AT2G23870, CKX2, DRNL, AT5G20090, AT1G59780, AT4G01170, AT4G09630, PSKR2, AT4G04380, PLP4, AT1G19715, AT1G52540, AT2G01554, HSFB4, CMT3, AT3G62010, AT1G05700, WRKY4, ABCB17, AT5G28143, AT5G15570, VAG2, AT2G04050, AT4G38950,
AT1G47317, AT3G05937, AT2G02900, UGT76E1, AT1G80970, AT1G18120, AT4G24440, AT4G01110, AT1G72130, AT1G26916, AT3G23310, AT4G11985, AT3G52550, AT5G57345, RCD1, TIN1, AT4G19920, AT2G25570, AT1G30630, AT1G77765, DAF1, AT3G54390, RS41, UPL6, AT5G50890,
cPT4, AT1G30935, AT2G25500, LUT1, GER1, AT3G18535, BIR6, EXPA8, THIC, AFR, AT4G05265, AT1G61665, AT5G27310, XTH17, UBC32, EIF4G, PTL, WRKY61, WNK9, BEL1, NAC065, SAUR27, PHT1;8, AT5G61750, AT3G22436,
AT5G26300, UBC14, PGL1, PP2-A12, CYCH;1, AT4G30180, AT1G77150, AT4G24710, AT1G68780, AT1G26730, AT5G03640, ROPGEF10, NIT2, MIR447b, AT3G09950, AT3G15720, AT3G21937, SCL8, AT3G18180, AT5G24840, AT3G42553, AT5G54045, AT3G26130, ORTHL, LPLAT2,
AT1G52860, AT5G59490, WRKY6, PnsB1, AT1G77932, UMAMIT29, CYP71B14, LAC10, AT5G12050, AT4G22940, RBL4, DML2, AT3G03670, AT3G19610, AT1G75580, AT1G80320, AT1G16480, AT1G54890, CRK27, ZIP11, AT1G33950, AT3G06125, PTF1, SNL4, AT2G22145,
CLL1, AT2G14830, AT4G34920, AT4G28811, CRK41, AT4G09316, AT2G35795, AT1G78030, BAM1, KCS2, AT5G05435, AT1G17500, AT5G06730, AT3G19800, CBL9, AT2G35380, PPC4, AT1G20790, AT5G28605, AT1G65875, PUB23, GH9B15, AT3G23190, TRM25, AT3G22440,
AT1G69450, APK2A, AT3G14060, AT5G35950, AT4G18380, AT1G29770, ABCB1, AT1G55770, AT4G17713, SYD, AT5G06470, AT5G06740, ABCC13, AT1G68238, AT5G11930, AT1G55152, AT1G28590, AT4G27640, AT2G25130, AT4G10820, RABA1d, CPZ, AT5G27870, bZIP75, RAB6A,
AT1G36880, AT3G46730, CPK6, BOR4, AT3G05746, MEF3, AT3G29800, PP2C5, AT2G41640, AT5G07640, BFT, AT5G23400, AT5G39000, AT4G28370, UGT76D1, AT5G24570, AT5G46310, PHT1;1, GGT3, AT4G02740, SAE1A, AT3G44080, AT4G26375, AT2G14980, LBD37,
AT3G10970, XLG2, AT3G62529, AT5G37170, PGR7, AT2G34910, AT3G21933, AT5G38540, AT1G80831, ROPGEF9, AT1G72760, CYP94D2, AT5G18940, AT3G50123, TT12, 3BETAHSD/D1, FAD2, AT5G25290, AT1G58090, CcdA, AT1G27213, PAP11, CYCD7;1, AT3G24715, AT1G62420,
AT3G26580, RIPK, MBD11, AT2G19890, AT3G28040, FLS5, ADAP, AT5G37730, AT1G76290, AT1G28280, AT3G19615, AT5G60080, AT3G33163, AT5G52030, BGLU47, MIM, AT1G77570, AT1G68735, AT5G27945, AT5G50460, IDL3, AT3G44326, ENODL4, NAC084, SK20,
AT5G04390, RFC1, AT1G12850, AT5G20060, LSU2, CYP96A4, AT3G53990, MIF3, SVL5, AT5G60710, AT2G35420, CHX14, AT2G28507, AT2G10617, AT5G23750, SETH5, AT4G24750, AT5G65360, AT3G25410, MIOX4, AT3G59170, AT1G17130, ATG13, NAC074, AT5G45240,
AT3G13404, AT1G33430, SPL14, AT5G62800, AT3G13700, TZP, AT4G06750, EXPA11, AT2G25790, AT2G30550, AT5G15550, GGPS3, AT5G23989, AT3G09375, AT2G33720, AT1G33890, AT3G57460, AT2G28625, AT4G35660, CPK19, AT5G37320, AT5G39220, PDH-E1 ALPHA, AT3G51220, LHT7,
CSLD2, AT1G51040, AT3G11320, AT4G13680, AFH1, AT4G01930, UGT76E12, AT2G19660, AT3G44980, AT1G03350, AT1G68270, AT2G36510, EDM2, NF-YB5, AT5G67540, AT3G15115, AT2G40070, ANNAT3, RLP12, AT1G10340, AT2G43945, AT1G09176, NSP4, EMB2654, AT5G04670,
EPF2, AT4G16030, AT4G12690, AT5G11980, AT1G01980, RPS18C, AT5G25340, AT2G42835, ERF8, AT2G38500, AT4G03420, LCR49, AT5G11560, AT2G40250, AT4G15960, CYP716A1, AT4G00236, AT4G21065, NAC032, COR47, AT3G10585, HDG1, AT3G01190, NAC016, AT1G28090
